GO term: cell-matrix adhesion mediator activity
Organism: Homo sapiens
Source: Gene Ontology annotations
Aspect: molecular function
Evidence codes: IDA direct assay
The binding by a cell-adhesion protein on the cell surface to an extracellular matrix component, to mediate adhesion of the cell to the extracellular matrix.
Identifier: GO:0098634
Synonyms: cell-matrix adhesion molecule; protein binding involved in cell-matrix adhesion
Parent terms: is a cell adhesion mediator activity
Child terms with annotated genes: collagen binding involved in cell-matrix adhesion (5); integrin binding involved in cell-matrix adhesion (5)

Genes annotated directly (2):
- PLAUR (plasminogen activator, urokinase receptor): enables, IDA (part of cell-matrix adhesion; has input VTN; directly positively regulates cell-matrix adhesion mediator activity) PMID:17548516; IDA (part of cell-matrix adhesion; occurs in plasma membrane; has input VTN; directly positively regulates cell-matrix adhesion mediator activity) PMID:28849762
- VTN (vitronectin): enables, IDA (part of cell-matrix adhesion; occurs in extracellular matrix) PMID:28849762

Further genes annotated to more specific terms (9):
- EMILIN1 (elastin microfibril interfacer 1)
- ITGA1 (integrin subunit alpha 1)
- ITGA10 (integrin subunit alpha 10)
- ITGA11 (integrin subunit alpha 11)
- ITGA2 (integrin subunit alpha 2)
- ITGA9 (integrin subunit alpha 9)
- ITGB1 (integrin subunit beta 1)
- MADCAM1 (mucosal vascular addressin cell adhesion molecule 1)
- SVEP1 (sushi, von Willebrand factor type A, EGF and pentraxin domain containing 1)
